Disease: neurodevelopmental disorder with seizures, hypotonia, and variable spasticity
Species: Danio rerio
Database: Alliance of Genome Resources disease annotations
Description: An autosomal recessive intellectual developmental disorder characterized by global developmental delay with limited or no speech, intellectual disability, ataxia-dystonia, and epilepsy that has material basis in homozygous mutation in the PGBD5 gene on chromosome 1q42.
Identifier: DOID:0070696
Synonyms: NEDSHS
Parent terms: is a autosomal recessive intellectual developmental disorder; is a epilepsy; is a Muscle Hypotonia; is a Muscle Spasticity
Evidence codes: IEA electronic annotation

Associated genes (1):
- pgbd5 (piggyBac transposable element derived 5): implicated via orthology, IEA based on PGBD5 (Hsa)
